Deafness
Homo sapiens, DisGeNET, all sources

UMLS: C0011053
Class: Finding

Score 0.3 or more (26):
- GJB3 (gap junction protein beta 3)
- TMTC2 (transmembrane O-mannosyltransferase targeting cadherins 2)
- GJB2 (gap junction protein beta 2)
- OTOF (otoferlin)
- CLDN14 (claudin 14)
- PJVK (pejvakin)
- JAG1 (jagged canonical Notch ligand 1)
- AK2 (adenylate kinase 2)
- PCDH15 (protocadherin related 15)
- BDNF (brain derived neurotrophic factor)
- CACNA1D (calcium voltage-gated channel subunit alpha1 D)
- FOXI1 (forkhead box I1)
- SMAD4 (SMAD family member 4)
- MITF (melanocyte inducing transcription factor)
- NR4A2 (nuclear receptor subfamily 4 group A member 2)
- MYO7A (myosin VIIA)
- PAX3 (paired box 3)
- PLS1 (plastin 1)
- POLD1 (DNA polymerase delta 1, catalytic subunit)
- CDC14A (cell division cycle 14A)
- PISD (phosphatidylserine decarboxylase)
- ESPN (espin)
- SPATC1L (spermatogenesis and centriole associated 1 like)
- SERAC1 (serine active site containing 1)
- RSPH4A (radial spoke head component 4A)
- SLC26A5 (solute carrier family 26 member 5)

Score 0.1 to 0.3 (23):
KCNK1, KCNK3, KCNQ1, RET, KCNK10, CLCNKA, EPS8, SLC26A4, TECTA, USH2A, WHRN, GPSM2, CDH23, TMC1, USH1G, LOXHD1, MARVELD2, AKNAD1, SLC26A4-AS1, ILDR1, OTOG, PTPRQ, GRXCR1

Score below 0.1, mostly text-mined (13):
GATA3, OPA1, BSND, COCH, FGF3, MYH9, PTPN11, TALDO1, KCNQ4, SLC12A7, GJB6, TMPRSS3, SLC4A11
